# Kabuki syndrome

Organism: Drosophila melanogaster
Source: Alliance of Genome Resources disease annotations
Evidence codes: IEA electronic annotation

A syndrome characterized by multiple congenital anomalies and mental retardation. Other characteristics include a peculiar facial gestalt, short stature, skeletal and visceral abnormalities, cardiac anomalies, and immunological defects.

Associated genes (3):
- trr (trithorax-related): implicated via orthology, IEA based on KMT2D (Hsa), Kmt2d (Mmu), kmt2d (Dre)
- Lpt (Lost PHDs of trr): implicated via orthology, IEA based on kmt2d (Dre)
- Utx (Utx histone demethylase): implicated via orthology, IEA based on KDM6A (Hsa), Kdm6a (Mmu)

Identifier: DOID:0060473
Synonyms: Kabuki make up syndrome; Kabuki makeup syndrome; KMS; Niikawa-Kuroki syndrome
Parent terms: is a syndrome; is a vestibular disease; is a hematopoietic system disease; is a Multiple Abnormalities
